Organism: Homo sapiens
Source: MSigDB 2026.2.Hs, BioCarta pathways

Members (10):
- RCC1 (regulator of chromosome condensation 1)
- KPNB1 (karyopherin subunit beta 1)
- KIF15 (kinesin family member 15)
- NUMA1 (nuclear mitotic apparatus protein 1)
- RANBP1 (RAN binding protein 1)
- AURKA (aurora kinase A)
- KPNA2 (karyopherin subunit alpha 2)
- TPX2 (TPX2 microtubule nucleation factor)
- RANGAP1 (Ran GTPase activating protein 1)
- RAN (RAN, member RAS oncogene family)

Gene set: BIOCARTA_RANMS_PATHWAY
Role of Ran in mitotic spindle regulation. One of the central features of mitotic cell division is the formation of the spindle that segregates chromosomes into each daughter cell. Chromosomes are not just passengers along for a ride with the spindle, but active participants in the nucleation and stabilization of spindle microtubules in their near vicinity. The ras-like GTPase Ran that regulates nucleocytoplasmic transport through the nuclear pore complex (NPC) during interphase also regulates the formation of the mitotic spindle. Ran plays a similar role in each of these processes, regulating downstream signaling pathways in a differential manner based on whether GDP or GTP is bound. Like other GTPases, the inherent GTPase activity of Ran is regulated by GTPase activating proteins (GAPs) and by exchange factors. An exchange factor that stimulates nucleotide exchange by the Ran GTPase is RCC1, which binds to chromatin in both interphase and mitosis. While RCC1 helps RAN drive transport between the nucleus and cytoplasm during interphase, the localization of RCC1 on chromatin during mitosis localizes Ran-GTP near chromosomes, localizing microtubule formation in these regions. Ran-BP1 and Ran-GAP1 stimulate GTP hydrolysis by Ran, converting it back to Ran-GDP further away from chromosomes. Aster promoting activities (APA) and the importin-alpha and importin-beta proteins involved with Ran in nucleocytoplasmic transport are also involved in mitotic spindle formation. Aster promoting activities stabilize microtubules during spindle formation, but binding of importins to APA neutralizes their activity in forming microtubules. The importins bind to APA when far from the chromosomes, where Ran-GDP predominates, but Ran-GTP near chromosomes causes importins to release APA factors including Tpx2 and NuMa, allowing them to stimulate microtubule formation. Tpx2 interacts with the microtubule motor protein Xklp2 and also activates the Aurora A mitotic kinase, required for spindle formation. In addition to regulating spindle formation, Ran may also help reform the nuclear envelope after cell division and may use a similar mechanism to regulate other cellular processes.
